# taurine:sodium symporter activity

Organism: Danio rerio
Source: Gene Ontology annotations
Aspect: molecular function
Evidence codes: IBA biological aspect of ancestor; IDA direct assay; IEA electronic annotation

Enables the transfer of a solute or solutes from one side of a membrane to the other according to the reaction: taurine(out) + Na+(out) = taurine(in) + Na+(in).

Genes annotated directly (2):
- slc6a6a (solute carrier family 6 member 6a): enables, IEA; IBA
- slc6a6b (solute carrier family 6 member 6b): enables, IDA PMID:18407297; IEA

Identifier: GO:0005369
Parent terms: is a organic acid:sodium symporter activity; is a taurine transmembrane transporter activity
